Organism: Mycobacterium tuberculosis H37Rv
Source: iModulonDB, dataset modulome
Method: independent component analysis of an RNA expression compendium
Expression variance explained: 0.29%

Member genes:
- Rv0094c: hypothetical protein [Defense mechanisms]
- cysA2 (Rv0815c): thiosulfate sulfurtransferase CysA [Inorganic ion transport and metabolism]
- esxJ (Rv1038c): ESAT-6 like protein EsxJ [Function unknown]
- Rv1041c: IS2-like transposase [Replication, recombination and repair]
- Rv1042c: IS2-like transposase [Replication, recombination and repair]
- Rv1047: transposase [Replication, recombination and repair]
- Rv1149: transposase [Replication, recombination and repair]
- esxK (Rv1197): ESAT-6 like protein EsxK [Function unknown]
- Rv1313c: insertion sequence element IS1557 transposase [Replication, recombination and repair]
- PPE19 (Rv1361c): PPE family protein PPE19 [Cell motility]
- Rv1588c: hypothetical protein [Defense mechanisms]
- Rv3115: transposase [Replication, recombination and repair]
- cysA3 (Rv3117): thiosulfate sulfurtransferase [Inorganic ion transport and metabolism]
- Rv3118: hypothetical protein [Function unknown]
- Rv3467: hypothetical protein [Defense mechanisms]
- Rv3798: insertion sequence element IS1557 transposase [Replication, recombination and repair]

iModulon: Unc_3 iModulon
Function: Uncharacterized iModulon 3
Category: Uncharacterized
Overlap with the known regulon: precision 0%, recall 0%
